tetrahydrofolylpolyglutamate metabolic process
Bos taurus, Gene Ontology annotations

The chemical reactions and pathways involving tetrahydrofolylpolyglutamate, a folate derivative comprising tetrahydrofolate attached to a chain of glutamate residues.

Identifier: GO:0046900
Synonyms: tetrahydrofolyl-[Glu](n) metabolic process; tetrahydrofolyl-[Glu](n) metabolism; tetrahydrofolylpolyglutamate metabolism
Parent terms: is a folic acid-containing compound metabolic process
Child terms with annotated genes: tetrahydrofolylpolyglutamate biosynthetic process (1)
Aspect: biological process
Evidence codes: IBA biological aspect of ancestor

Genes annotated directly (1):
- GGH (gamma-glutamyl hydrolase): involved in, IBA

Further genes annotated to more specific terms (1):
- FPGS (folylpolyglutamate synthase)
